Disease: immunodeficiency 126, susceptibility to
Species: Homo sapiens
Database: GenCC gene-disease validity submissions
Identifier: MONDO:0975761

Genes (1):
- PTCRA (pre T cell antigen receptor alpha): strong (autosomal recessive, PanelApp Australia) PMID:38422122; strong (autosomal recessive, ClinGen) PMID:9208843 PMID:10570293
